Organism: Homo sapiens
Source: Enrichr library PFOCR Pathways 2023
Set type: genes read from a pathway figure of a published paper
Resource: https://pfocr.wikipathways.org/

Genes (9):
- BAD (BCL2 associated agonist of cell death)
- CD36 (CD36 molecule (CD36 blood group))
- ENDOG (endonuclease G)
- FADD (Fas associated via death domain)
- FAS (Fas cell surface death receptor)
- FOXO3 (forkhead box O3)
- HTRA2 (HtrA serine peptidase 2)
- TLR2 (toll like receptor 2)
- TLR4 (toll like receptor 4)

Gene set: PMC6458279 F1
Study: PMC6458279
